sphenoid bone pre-cartilage condensation
Mus musculus, Alliance of Genome Resources curated wild-type expression

Identifier: EMAPA:18015
Parent terms: is a chondrocranium pre-cartilage condensation; part of chondrocranium
Aspect: anatomical structure

Genes expressed here (2):
- Ccn1 (cellular communication network factor 1): (TS21, RNA in situ) PMID:1419914
- Runx1 (runt related transcription factor 1): (TS21, RNA in situ) PMID:7647375; (TS21, RNA in situ) PMID:14516670
